microRNA set: folic acid binding (GO:0005542)
Species: Homo sapiens
Database: miEAA, GO Annotations indirect mature

microRNAs (99):
hsa-miR-99a-5p, hsa-miR-18a-3p, hsa-miR-30b-3p, hsa-miR-93-3p, hsa-miR-3167, hsa-miR-615-3p, hsa-miR-5591-5p, hsa-miR-4447, hsa-miR-3180-5p, hsa-miR-4283, hsa-miR-194-5p, hsa-miR-4763-3p, hsa-miR-375-3p, hsa-miR-24-3p, hsa-miR-6879-5p, hsa-miR-6735-5p, hsa-miR-30c-2-3p, hsa-miR-4489, hsa-miR-920, hsa-miR-607, hsa-miR-15b-5p, hsa-miR-4259, hsa-miR-4300, hsa-miR-642a-3p, hsa-miR-548e-5p,
hsa-miR-299-5p, hsa-miR-6796-5p, hsa-miR-185-3p, hsa-miR-520g-3p, hsa-miR-484, hsa-miR-4715-5p, hsa-miR-4656, hsa-miR-1-3p, hsa-miR-887-5p, hsa-miR-7153-3p, hsa-miR-6827-5p, hsa-miR-7974, hsa-miR-6726-5p, hsa-miR-4422, hsa-miR-26b-5p, hsa-miR-1273h-5p, hsa-let-7b-5p, hsa-miR-1207-5p, hsa-miR-935, hsa-miR-6788-5p, hsa-miR-6081, hsa-miR-3914, hsa-miR-876-5p, hsa-miR-335-5p, hsa-miR-4472,
hsa-miR-642b-3p, hsa-miR-4796-3p, hsa-miR-6779-5p, hsa-miR-93-5p, hsa-miR-29b-1-5p, hsa-miR-5008-5p, hsa-miR-591, hsa-miR-3613-3p, hsa-miR-147b-3p, hsa-miR-4436b-3p, hsa-miR-4687-3p, hsa-miR-3151-5p, hsa-miR-503-5p, hsa-miR-3689b-3p, hsa-miR-6742-5p, hsa-miR-134-3p, hsa-miR-203a-3p, hsa-miR-4746-3p, hsa-miR-873-5p, hsa-miR-3689a-3p, hsa-miR-433-3p, hsa-miR-30c-1-3p, hsa-miR-16-5p, hsa-miR-196a-5p, hsa-miR-4747-3p,
hsa-miR-125b-5p, hsa-miR-6847-5p, hsa-miR-193b-3p, hsa-miR-6721-5p, hsa-miR-491-5p, hsa-miR-3689c, hsa-miR-99b-5p, hsa-miR-4668-5p, hsa-miR-25-3p, hsa-miR-4272, hsa-miR-4257, hsa-miR-6780a-5p, hsa-miR-4643, hsa-miR-7843-5p, hsa-miR-4632-5p, hsa-miR-4425, hsa-miR-1231, hsa-miR-520h, hsa-miR-34a-5p, hsa-miR-3973, hsa-miR-192-5p, hsa-miR-193a-3p, hsa-miR-6090, hsa-miR-6165
